Disease: Xeroderma Pigmentosum
Species: Homo sapiens
Database: DisGeNET, all sources
UMLS: C0043346
Class: Congenital Abnormality

Score 0.3 or more (9):
XPA, XPC, POLH, ERCC2, ERCC5, ERCC1, DDB2, ERCC3, ERCC4

Score 0.1 to 0.3 (10):
- TERF2 (telomeric repeat binding factor 2)
- GTF2H1 (general transcription factor IIH subunit 1)
- GTF2H2 (general transcription factor IIH subunit 2)
- GTF2H3 (general transcription factor IIH subunit 3)
- GTF2H4 (general transcription factor IIH subunit 4)
- TP53 (tumor protein p53)
- NR1H2 (nuclear receptor subfamily 1 group H member 2)
- POLQ (DNA polymerase theta)
- GTF2H5 (general transcription factor IIH subunit 5)
- BIVM-ERCC5 (BIVM-ERCC5 readthrough)

Score below 0.1, mostly text-mined (118):
CAT XRCC1 CSH1 CSH2 ERCC6 HPRT1 LIG4 XRCC6P5 CDKN2A HRAS OGG1 PCNA PTEN XRCC3 HPGDS ENDOV ATM ATR BCL2 CCNH CHEK1 ERCC8 DDB1 DECR1 FUS
GSTM1 HSPA9 MC1R NRAS RAD23A SIRT1 LCE2B WDR76 BRIP1 NAT1 AKT1 APEX1 FAS ASIP ATF3 BAX BRCA1 BRAF DDR1 CDK4 CDK7 CETN2 CGA COMT CRYZ
CSNK2A1 CYP1B1 GADD45A DDX11 TIMM8A NQO1 EGFR FEN1 GOT1 GSTM2 GSTT1 HGF KIT LBR MPO MYC NCAM1 NPM1 ODC1 POMC PRKDC MAPK8 PTAFR PTCH1 RAD23B
RECQL RNU1-4 RNU2-1 SMO ST13 STAT3 SULT1A1 SYCP1 TALDO1 TDG TYMS XRCC2 USP7 RAD54L HERC2 EXO1 IRF9 BTN2A2 IFI44 KAT7 SMUG1 PRDX5 RNU1-1 CRLF3 RTEL1
LRRC59 VPS11 DEFB103B MEPE XYLT2 WDR77 VEPH1 AAGAB SLX4 UBE3B CATSPER1 PDIK1L HFM1 PTF1A ZC3H12D DEFB103A H3P38 H3P33
